# CHD2 (part 1 of 4)

Organism: Homo sapiens
Source: Harmonizome dataset ENCODE Transcription Factor Targets
Set type: transcription factor
Association: target gene-transcription factor associations by binding of transcription factor near transcription start site of gene
Measurement: transcription factor DNA-binding by ChIP-seq

chromodomain helicase DNA binding protein 2. The CHD family of proteins is characterized by the presence of chromo (chromatin organization modifier) domains and SNF2-related helicase/ATPase domains. CHD genes alter gene expression possibly by modification of chromatin structure thus altering access of the transcriptional apparatus to its chromosomal DNA template. Alternatively spliced transcript variants encoding distinct isoforms have been found for this gene. [provided by RefSeq, Jul 2008] (NCBI Entrez Gene Database, 1106)

Genes (10916):
A1BG, A1BG-AS1, A4GALT, AAA1, AAAS, AACS, AADAT, AAGAB, AAK1, AAMDC, AAMP, AANAT, AAR2, AARD, AARS1, AARS2, AARSD1, AASDH, AASDHPPT, AASS, AATF, ABAT, ABCA1, ABCA11P, ABCA15P,
ABCA17P, ABCA2, ABCA3, ABCA4, ABCA5, ABCA7, ABCA8, ABCB10, ABCB4, ABCB6, ABCB7, ABCB8, ABCB9, ABCC1, ABCC10, ABCC11, ABCC2, ABCC3, ABCC4, ABCC5, ABCC6, ABCD1, ABCD2, ABCD3, ABCD4,
ABCE1, ABCF1, ABCF2, ABCF3, ABCG1, ABCG2, ABCG4, ABCG5, ABCG8, ABHD1, ABHD10, ABHD11, ABHD12, ABHD13, ABHD14A, ABHD14A-ACY1, ABHD14B, ABHD15, ABHD17A, ABHD17B, ABHD17C, ABHD18, ABHD2, ABHD3, ABHD4,
ABHD5, ABHD6, ABHD8, ABI1, ABI2, ABI3, ABITRAM, ABL1, ABL2, ABLIM2, ABLIM3, ABO, ABR, ABRACL, ABRAXAS1, ABRAXAS2, ABT1, ABTB1, ABTB2, ABTB3, ACAA1, ACAA2, ACACA, ACAD10, ACAD11,
ACAD8, ACAD9, ACADL, ACADM, ACADS, ACADSB, ACADVL, ACAN, ACAP1, ACAP2, ACAP3, ACAT1, ACAT2, ACBD3, ACBD4, ACBD5, ACBD6, ACBD7, ACCS, ACD, ACE, ACER2, ACER3, ACHE, ACIN1,
ACKR1, ACKR3, ACLY, ACO1, ACO2, ACOD1, ACOT1, ACOT11, ACOT12, ACOT13, ACOT2, ACOT4, ACOT7, ACOT8, ACOT9, ACOX1, ACOX2, ACOX3, ACOXL, ACP1, ACP2, ACP3, ACP4, ACP5, ACP6,
ACP7, ACRBP, ACSBG1, ACSF2, ACSF3, ACSL1, ACSL3, ACSL4, ACSL5, ACSL6, ACSM3, ACSM5, ACSS1, ACSS2, ACSS3, ACTA1, ACTA2, ACTB, ACTBL2, ACTC1, ACTG1, ACTL10, ACTL6A, ACTL6B, ACTL7A,
ACTL8, ACTMAP, ACTN1, ACTN2, ACTN3, ACTN4, ACTR10, ACTR1A, ACTR1B, ACTR2, ACTR3, ACTR3B, ACTR3C, ACTR5, ACTR6, ACTR8, ACTRT3, ACVR1, ACVR1B, ACVR1C, ACVR2A, ACVR2B, ACVRL1, ACY1, ACY3,
ACYP1, ACYP2, ADA, ADAD2, ADAM10, ADAM12, ADAM15, ADAM17, ADAM19, ADAM1A, ADAM1B, ADAM2, ADAM22, ADAM28, ADAM33, ADAM8, ADAM9, ADAMTS1, ADAMTS10, ADAMTS12, ADAMTS13, ADAMTS14, ADAMTS15, ADAMTS17, ADAMTS19,
ADAMTS2, ADAMTS20, ADAMTS3, ADAMTS4, ADAMTS5, ADAMTS6, ADAMTS7, ADAMTS8, ADAMTS9, ADAMTS9-AS2, ADAMTSL2, ADAMTSL3, ADAMTSL4, ADAMTSL5, ADAP1, ADAP2, ADAR, ADARB1, ADARB2, ADAT1, ADAT2, ADAT3, ADCK1, ADCK2, ADCK5,
ADCY1, ADCY10, ADCY2, ADCY3, ADCY4, ADCY5, ADCY6, ADCY8, ADCY9, ADCYAP1, ADCYAP1R1, ADD1, ADD2, ADD3, ADGRA2, ADGRA3, ADGRB1, ADGRB2, ADGRB3, ADGRD1, ADGRE1, ADGRE2, ADGRE5, ADGRF3, ADGRF4,
ADGRG1, ADGRG3, ADGRG5, ADGRG6, ADGRL1, ADGRL2, ADGRV1, ADH5, ADHFE1, ADI1, ADIG, ADIPOR1, ADIPOR2, ADIRF, ADISSP, ADK, ADM, ADM2, ADM5, ADNP, ADNP2, ADO, ADORA1, ADORA2A, ADORA2A-AS1,
ADORA2B, ADPGK, ADPRH, ADPRM, ADPRS, ADRA1A, ADRA1D, ADRA2A, ADRA2B, ADRA2C, ADRB1, ADRB2, ADRB3, ADRM1, ADSL, ADSS1, ADSS2, ADTRP, AEBP2, AEN, AFAP1, AFAP1-AS1, AFAP1L1, AFAP1L2, AFDN,
AFDN-DT, AFF1, AFF2, AFF3, AFF4, AFG1L, AFG3L2, AFMID, AFTPH, AGA, AGAP1, AGAP11, AGAP3, AGBL2, AGBL3, AGBL5, AGER, AGFG1, AGFG2, AGGF1, AGK, AGL, AGMAT, AGO1, AGO2,
AGO3, AGO4, AGPAT1, AGPAT2, AGPAT3, AGPAT4, AGPAT4-IT1, AGPAT5, AGPS, AGRN, AGRP, AGT, AGTPBP1, AGTRAP, AGXT, AHCTF1, AHCY, AHCYL1, AHCYL2, AHDC1, AHI1, AHI1-DT, AHNAK, AHNAK2, AHR,
AHSA1, AHSA2P, AHSG, AHSP, AICDA, AIDA, AIF1, AIF1L, AIFM1, AIFM2, AIFM3, AIG1, AIM2, AIMP1, AIMP2, AIP, AIPL1, AIRE, AIRIM, AIRN, AJM1, AJUBA, AK1, AK2, AK3,
AK4, AK5, AK7, AK8, AK9, AKAIN1, AKAP1, AKAP10, AKAP11, AKAP12, AKAP13, AKAP17A, AKAP19, AKAP5, AKAP6, AKAP7, AKAP8, AKAP8L, AKAP9, AKIP1, AKIRIN1, AKIRIN2, AKNA, AKR1A1, AKR1B1,
AKR1B10, AKR1B15, AKR1D1, AKR1E2, AKR7A2, AKT1, AKT1S1, AKT2, AKTIP, ALAD, ALAS1, ALAS2, ALCAM, ALDH16A1, ALDH18A1, ALDH1A2, ALDH1A3, ALDH1B1, ALDH1L1, ALDH1L2, ALDH2, ALDH3A1, ALDH3A2, ALDH3B1, ALDH4A1,
ALDH5A1, ALDH6A1, ALDH7A1, ALDH9A1, ALDOA, ALDOB, ALDOC, ALG1, ALG10, ALG10B, ALG11, ALG12, ALG13, ALG14, ALG1L1P, ALG2, ALG3, ALG5, ALG6, ALG8, ALG9, ALK, ALKAL2, ALKBH1, ALKBH2,
ALKBH3, ALKBH4, ALKBH5, ALKBH6, ALKBH7, ALKBH8, ALLC, ALMS1, ALOX12, ALOX12B, ALOX12P2, ALOX15P1, ALOX5, ALOX5AP, ALOXE3, ALPL, ALPP, ALS2, ALS2CL, ALX1, ALX4, ALYREF, AMACR, AMBP, AMD1,
AMD1P2, AMDHD1, AMDHD2, AMER1, AMER3, AMFR, AMH, AMHR2, AMIGO1, AMIGO2, AMIGO3, AMMECR1L, AMN, AMN1, AMOT, AMOTL1, AMOTL2, AMPD2, AMPD3, AMPH, AMT, AMZ1, AMZ2, AMZ2P1, ANAPC1,
ANAPC10, ANAPC11, ANAPC13, ANAPC15, ANAPC16, ANAPC2, ANAPC4, ANAPC5, ANAPC7, ANG, ANGEL1, ANGEL2, ANGPT1, ANGPTL2, ANGPTL4, ANGPTL5, ANGPTL6, ANGPTL8, ANK1, ANK2, ANK3, ANKAR, ANKEF1, ANKFY1, ANKH,
ANKHD1, ANKHD1-EIF4EBP3, ANKIB1, ANKK1, ANKLE1, ANKLE2, ANKMY1, ANKMY2, ANKRA2, ANKRD1, ANKRD10, ANKRD11, ANKRD12, ANKRD13A, ANKRD13B, ANKRD13C, ANKRD13C-DT, ANKRD13D, ANKRD16, ANKRD17, ANKRD18A, ANKRD18B, ANKRD18DP, ANKRD19P, ANKRD2,
ANKRD20A11P, ANKRD20A5P, ANKRD23, ANKRD24, ANKRD26, ANKRD27, ANKRD28, ANKRD29, ANKRD30BL, ANKRD31, ANKRD33, ANKRD33B, ANKRD34A, ANKRD34B, ANKRD34C, ANKRD35, ANKRD36, ANKRD36B, ANKRD36BP2, ANKRD37, ANKRD39, ANKRD40, ANKRD42, ANKRD44, ANKRD45,
ANKRD46, ANKRD49, ANKRD50, ANKRD52, ANKRD53, ANKRD54, ANKRD55, ANKRD6, ANKRD63, ANKRD65, ANKRD9, ANKS1A, ANKS1B, ANKS3, ANKS6, ANKZF1, ANLN, ANO10, ANO2, ANO3, ANO5, ANO6, ANO8, ANO9, ANOS1,
ANP32A, ANP32B, ANP32E, ANPEP, ANTKMT, ANTXR1, ANTXR2, ANTXRL, ANXA11, ANXA2, ANXA2P2, ANXA2R, ANXA3, ANXA4, ANXA5, ANXA6, ANXA7, ANXA8, ANXA9, AOAH, AOC2, AOPEP, AOX1, AP1AR, AP1B1,
AP1G1, AP1G2, AP1M1, AP1M2, AP1S1, AP1S2, AP1S3, AP2A1, AP2A2, AP2B1, AP2M1, AP2S1, AP3B1, AP3B2, AP3D1, AP3M1, AP3M2, AP3S1, AP3S2, AP4B1, AP4E1, AP4M1, AP4S1, AP5B1, AP5M1,
AP5S1, AP5Z1, APAF1, APBA1, APBA3, APBB1, APBB1IP, APBB2, APBB3, APC, APC2, APCDD1L, APCS, APEH, APEX1, APEX2, APH1A, APH1B, API5, APIP, APLF, APLN, APLP1, APLP2, APMAP,
APOA1, APOA2, APOA4, APOA5, APOB, APOBEC3B, APOBEC3C, APOBEC3H, APOBEC4, APOBR, APOC1, APOC1P1, APOC2, APOC3, APOC4, APOC4-APOC2, APOE, APOL1, APOL2, APOL6, APOLD1, APOM, APOO, APOOL, APP,
APPBP2, APPL1, APPL2, APRT, APTX, AQP11, AQP3, AQP5, AQP7, AQR, AR, ARAF, ARAP1, ARAP2, ARAP3, ARB2A, ARB2BP, ARC, ARCN1, AREG, AREL1, ARF1, ARF3, ARF4, ARF5,
ARF6, ARFGAP1, ARFGAP2, ARFGAP3, ARFGEF1, ARFGEF2, ARFGEF3, ARFIP1, ARFIP2, ARFRP1, ARG2, ARGLU1, ARHGAP1, ARHGAP10, ARHGAP11A, ARHGAP11B, ARHGAP12, ARHGAP15, ARHGAP17, ARHGAP18, ARHGAP19, ARHGAP19-SLIT1, ARHGAP20, ARHGAP21, ARHGAP22,
ARHGAP23, ARHGAP24, ARHGAP25, ARHGAP26, ARHGAP27, ARHGAP27P1, ARHGAP29, ARHGAP30, ARHGAP31, ARHGAP33, ARHGAP35, ARHGAP4, ARHGAP42, ARHGAP44, ARHGAP45, ARHGAP5, ARHGAP5-AS1, ARHGAP6, ARHGAP9, ARHGDIA, ARHGDIB, ARHGDIG, ARHGEF1, ARHGEF10, ARHGEF10L,
ARHGEF11, ARHGEF12, ARHGEF16, ARHGEF17, ARHGEF18, ARHGEF19, ARHGEF2, ARHGEF25, ARHGEF26, ARHGEF26-AS1, ARHGEF28, ARHGEF3, ARHGEF37, ARHGEF38, ARHGEF39, ARHGEF4, ARHGEF40, ARHGEF9, ARID1A, ARID1B, ARID2, ARID3A, ARID3B, ARID4A, ARID4B,
ARID5A, ARID5B, ARIH1, ARIH2, ARIH2OS, ARK2N, ARL1, ARL10, ARL11, ARL13B, ARL14EP, ARL15, ARL16, ARL2, ARL2-SNX15, ARL2BP, ARL3, ARL4A, ARL4C, ARL4D, ARL5A, ARL5B, ARL5C, ARL6, ARL6IP1,
ARL6IP4, ARL6IP5, ARL6IP6, ARL8A, ARL8B, ARL9, ARMC1, ARMC10, ARMC2, ARMC3, ARMC5, ARMC6, ARMC7, ARMC8, ARMC9, ARMCX2, ARMCX3, ARMCX4, ARMCX5, ARMCX5-GPRASP2, ARMCX6, ARMH1, ARMH3, ARMH4, ARNT,
ARNT2, ARPC1A, ARPC1B, ARPC2, ARPC3, ARPC4, ARPC4-TTLL3, ARPC5, ARPC5L, ARPIN, ARPIN-AP3S2, ARPP19, ARRB1, ARRB2, ARRDC1, ARRDC1-AS1, ARRDC2, ARRDC3, ARRDC4, ARSB, ARSD, ARSG, ARSI, ARSJ, ARSK,
ARSL, ART4, ART5, ARTN, ARV1, ARVCF, ARX, AS3MT, ASAH1, ASAH2B, ASAP1, ASAP2, ASAP3, ASB1, ASB13, ASB16, ASB16-AS1, ASB2, ASB3, ASB5, ASB6, ASB7, ASB8, ASB9, ASCC1,
ASCC2, ASCC3, ASCL1, ASCL2, ASCL4, ASF1A, ASF1B, ASGR1, ASGR2, ASH1L, ASH2L, ASIC1, ASIC2, ASIC3, ASIC4, ASL, ASNS, ASNSD1, ASPDH, ASPH, ASPHD1, ASPHD2, ASPM, ASPNAT, ASPSCR1,
ASRGL1, ASS1, ASTE1, ASTL, ASXL1, ASXL2, ASXL3, ATAD1, ATAD2, ATAD2B, ATAD3A, ATAD3B, ATAD5, ATAT1, ATCAY, ATE1, ATF1, ATF2, ATF3, ATF4, ATF5, ATF6, ATF6B, ATF7, ATF7IP,
ATF7IP2, ATG10, ATG101, ATG12, ATG13, ATG14, ATG16L1, ATG16L2, ATG2A, ATG2B, ATG3, ATG4A, ATG4B, ATG4C, ATG4D, ATG5, ATG7, ATG9A, ATG9B, ATIC, ATL1, ATL2, ATL3, ATM, ATMIN,
ATN1, ATOH1, ATOH7, ATOH8, ATOSA, ATOSB, ATOX1, ATP10A, ATP10D, ATP11A, ATP11B, ATP11C, ATP13A1, ATP13A2, ATP13A3, ATP1A1, ATP1A1-AS1, ATP1A3, ATP1B1, ATP1B2, ATP1B3, ATP2A1, ATP2A2, ATP2A3, ATP2B1,
ATP2B4, ATP2C1, ATP2C2, ATP5F1A, ATP5F1B, ATP5F1C, ATP5F1D, ATP5F1E, ATP5IF1, ATP5MC1, ATP5MC2, ATP5MC3, ATP5ME, ATP5MF, ATP5MF-PTCD1, ATP5MG, ATP5MJ, ATP5PB, ATP5PD, ATP5PF, ATP5PO, ATP6AP1, ATP6AP2, ATP6V0A1, ATP6V0A2,
ATP6V0A4, ATP6V0B, ATP6V0C, ATP6V0CP3, ATP6V0D1, ATP6V0E1, ATP6V0E2, ATP6V1A, ATP6V1B1, ATP6V1B2, ATP6V1C1, ATP6V1C2, ATP6V1D, ATP6V1E1, ATP6V1E2, ATP6V1F, ATP6V1G1, ATP6V1G2, ATP6V1H, ATP7A, ATP7B, ATP8A1, ATP8A2, ATP8B1, ATP8B2,
ATP8B3, ATP8B5P, ATP9A, ATP9B, ATPAF1, ATPAF2, ATPSCKMT, ATR, ATRAID, ATRIP, ATRN, ATRNL1, ATRX, ATXN1, ATXN10, ATXN1L, ATXN2, ATXN2L, ATXN3, ATXN7, ATXN7L1, ATXN7L2, ATXN7L3, ATXN7L3B, ATXN8OS,
AUH, AUNIP, AUP1, AURKA, AURKAIP1, AURKB, AUTS2, AVEN, AVIL, AVL9, AVP, AVPI1, AVPR1A, AVPR2, AXDND1, AXIN1, AXIN2, AXL, AZGP1P1, AZI2, AZIN1, AZIN2, B2M, B3GALNT1, B3GALNT2,
B3GALT1, B3GALT4, B3GALT5-AS1, B3GALT6, B3GAT2, B3GAT3, B3GLCT, B3GNT1, B3GNT2, B3GNT3, B3GNT4, B3GNT5, B3GNT6, B3GNT7, B3GNT8, B3GNT9, B4GALNT1, B4GALNT3, B4GALNT4, B4GALT1, B4GALT2, B4GALT3, B4GALT4, B4GALT5, B4GALT6,
B4GALT7, B9D1, B9D2, BABAM1, BABAM2, BACC1, BACE1, BACE2, BACH1, BACH2, BAD, BAG1, BAG2, BAG3, BAG4, BAG5, BAG6, BAGE, BAGE2, BAGE3, BAGE4, BAGE5, BAHCC1, BAHD1, BAIAP2,
BAIAP2L1, BAIAP2L2, BAIAP3, BAK1, BAMBI, BANF1, BANK1, BANP, BAP1, BARD1, BARHL1, BARHL2, BARX2, BASP1, BASP1-AS1, BATF, BATF2, BATF3, BAX, BAZ1A, BAZ1B, BAZ2A, BAZ2B, BBC3, BBIP1,
BBLN, BBOF1, BBS1, BBS10, BBS12, BBS2, BBS4, BBS5, BBS7, BBS9, BBX, BCAM, BCAP29, BCAP31, BCAR1, BCAR3, BCAS1, BCAS2, BCAS3, BCAS4, BCAT1, BCAT2, BCCIP, BCDIN3D, BCHE,
BCKDHA, BCKDHB, BCKDK, BCL10, BCL11A, BCL11B, BCL2, BCL2A1, BCL2L1, BCL2L10, BCL2L11, BCL2L12, BCL2L13, BCL2L14, BCL2L2, BCL2L2-PABPN1, BCL3, BCL6, BCL6B, BCL7A, BCL7B, BCL7C, BCL9, BCL9L, BCLAF1,
BCLAF3, BCO2, BCOR, BCORL1, BCR, BCRP2, BCS1L, BDH1, BDH2, BDKRB2, BDNF, BDNF-AS, BDP1, BEAN1, BECN1, BEGAIN, BEND3, BEND4, BEND5, BEND6, BEST1, BEST4, BET1, BET1L, BEX1,
BEX3, BEX4, BFAR, BFSP1, BHLHA15, BHLHE22, BHLHE23, BHLHE40, BHLHE41, BHMT, BHMT2, BICC1, BICD1, BICD2, BICDL1, BICDL2, BICDL3P, BICRA, BID, BIK, BIN1, BIN2, BIN3, BIRC2, BIRC3,
BIRC5, BIRC6, BIRC7, BIVM, BKGD, BLCAP, BLK, BLM, BLMH, BLNK, BLOC1S1, BLOC1S1-RDH5, BLOC1S2, BLOC1S3, BLOC1S4, BLOC1S5, BLOC1S5-TXNDC5, BLOC1S6, BLTP1, BLTP2, BLVRA, BLVRB, BLZF1, BMAL1, BMAL2,
BMERB1, BMF, BMI1, BMP1, BMP2, BMP2K, BMP4, BMP6, BMP7, BMP8A, BMP8B, BMPER, BMPR1A, BMPR1B, BMPR2, BMS1, BMS1P4, BMX, BNC1, BNC2, BNIP1, BNIP2, BNIP3, BNIP3L, BOC,
BOD1, BOD1L1, BOK, BOK-AS1, BOLA1, BOLA3, BOLA3-DT, BOLL, BOP1, BORA, BORCS5, BORCS6, BORCS7, BORCS7-ASMT, BORCS8, BORCS8-MEF2B, BPGM, BPHL, BPI, BPIFB1, BPIFB2, BPIFB3, BPIFB6, BPNT1, BPNT2,
BPTF, BRAF, BRAP, BRAT1, BRCA1, BRCA2, BRCC3, BRD1, BRD10, BRD2, BRD3, BRD3OS, BRD4, BRD7, BRD8, BRD9, BRF1, BRF2, BRI3, BRI3BP, BRICD5, BRINP1, BRINP2, BRINP3, BRIP1,
BRIX1, BRK1, BRME1, BRMS1, BRMS1L, BROX, BRPF1, BRPF3, BRSK2, BRWD1, BRWD1-AS1, BRWD3, BSCL2, BSDC1, BSG, BSN, BSN-DT, BSPRY, BST2, BTAF1, BTBD1, BTBD10, BTBD17, BTBD18, BTBD19,
BTBD2, BTBD3, BTBD6, BTBD7, BTBD8, BTBD9, BTC, BTD, BTF3, BTF3L4, BTF3P11, BTG1, BTG2, BTG3, BTG4, BTK, BTLA, BTN1A1, BTN2A1, BTN2A2, BTN2A3P, BTN3A1, BTN3A2, BTN3A3, BTNL2,
BTRC, BUB1, BUB1B, BUB3, BUD13, BUD31, BYSL, BZW1, BZW2, C10orf53, C10orf67, C10orf71, C10orf88, C10orf90, C10orf95, C11orf21, C11orf24, C11ORF48, C11orf52, C11orf58, C11orf65, C11orf68, C11orf71, C11orf86, C11orf91,
C11orf96, C12orf42, C12orf43, C12orf56, C12orf57, C12orf60, C12orf75, C12orf76, C14orf119, C14orf39, C14orf93, C15orf40, C15orf61, C15orf62, C16orf46, C16orf54, C16orf86, C16orf89, C16orf95, C17orf100, C17orf58, C17orf75, C18ORF21, C18orf32, C18orf54,
C19orf12, C19orf25, C19orf33, C19orf44, C19orf47, C19orf48P, C19orf53, C19orf67, C19orf73, C19orf81, C1D, C1GALT1, C1GALT1C1, C1orf115, C1orf116, C1orf122, C1orf159, C1orf174, C1orf198, C1orf21, C1orf210, C1orf216, C1orf220, C1orf226, C1orf35,
C1orf50, C1orf52, C1orf53, C1orf54, C1orf56, C1orf74, C1orf94, C1QBP, C1QC, C1QL1, C1QL2, C1QL3, C1QL4, C1QTNF1, C1QTNF2, C1QTNF4, C1QTNF6, C1QTNF8, C1R, C1RL, C1RL-AS1, C1S, C20orf144, C20orf203, C20orf204,
C20orf96, C21orf58, C21orf91, C22orf15, C22orf23, C22orf39, C22orf46P, C2CD2, C2CD2L, C2CD3, C2CD4A, C2CD4B, C2CD4D, C2CD5, C2orf15, C2orf42, C2orf68, C2orf69, C2orf76, C3, C3AR1, C3orf18, C3orf38, C3orf52, C3orf62,
C3orf70, C3orf80, C4BPB, C4orf33, C4orf36, C4orf46, C4orf51, C5AR1, C5AR2, C5orf15, C5orf22, C5orf24, C5orf34, C5orf46, C5orf52, C5orf58, C5orf63, C6orf118, C6orf120, C6orf132, C6orf136, C6orf141, C6orf47, C6orf52, C6orf62,
C6orf89, C7orf25, C7orf57, C8G, C8orf34, C8orf44, C8orf44-SGK3, C8orf48, C8orf58, C8orf74, C8orf76, C8orf82, C9orf163, C9orf40, C9orf43, C9orf72, C9orf78, C9orf85, CA1, CA10, CA11, CA12, CA13, CA14, CA2,
CA4, CA5A, CA5B, CA5BP1, CA7, CA8, CA9, CAAP1, CAB39, CAB39L, CABIN1, CABLES1, CABLES2, CABP1, CABYR, CACFD1, CACHD1, CACNA1B, CACNA1C, CACNA1E, CACNA1F, CACNA1G, CACNA1H, CACNA1S, CACNA2D1,
CACNA2D3, CACNB1, CACNB3, CACNB4, CACNG2, CACNG3, CACNG6, CACTIN, CACTIN-AS1, CACUL1, CACYBP, CAD, CADM1, CADM2, CADM3, CADM4, CADPS, CADPS2, CAGE1, CAHM, CALB1, CALB2, CALCB, CALCOCO1, CALCOCO2,
CALCR, CALCRL, CALD1, CALHM1, CALHM2, CALHM3, CALHM6, CALM1, CALM2, CALM3, CALML4, CALN1, CALR, CALR3, CALU, CAMK1, CAMK1D, CAMK2A, CAMK2D, CAMK2G, CAMK2N1, CAMK2N2, CAMK4, CAMKK1, CAMKK2,
CAMKMT, CAMKV, CAMLG, CAMP, CAMSAP1, CAMSAP2, CAMTA1, CAMTA2, CAND1, CAND2, CANT1, CANX, CAP1, CAP2, CAPG, CAPN1, CAPN10, CAPN14, CAPN15, CAPN2, CAPN5, CAPN7, CAPNS1, CAPRIN1, CAPRIN2,
CAPS2, CAPSL, CAPZA1, CAPZA2, CAPZB, CARD10, CARD11, CARD16, CARD19, CARD6, CARD9, CARF, CARHSP1, CARINH, CARM1, CARMIL1, CARMIL3, CARNMT1, CARS1, CARS2, CASC15, CASC2, CASC3, CASD1, CASK,
CASKIN1, CASKIN2, CASP2, CASP3, CASP4, CASP6, CASP7, CASP8, CASP8AP2, CASP9, CASS4, CAST, CASTOR1, CASTOR2, CASTOR3P, CASZ1, CAT, CATIP, CATSPER2, CATSPER2P1, CATSPERD, CATSPERE, CATSPERG, CAV1, CAV2,
CAV3, CAVIN3, CBARP, CBFA2T2, CBFA2T3, CBFB, CBL, CBLB, CBLC, CBLL1, CBLN1, CBLN3, CBR1, CBR3, CBR4, CBS, CBX1, CBX2, CBX3, CBX3P2, CBX4, CBX5, CBX6, CBX7, CBX8,
CBY1, CC2D1A, CC2D1B, CC2D2B, CCAR1, CCAR2, CCBE1, CCDC102A, CCDC102B, CCDC106, CCDC107, CCDC110, CCDC112, CCDC116, CCDC117, CCDC12, CCDC120, CCDC121, CCDC122, CCDC124, CCDC126, CCDC127, CCDC13, CCDC134, CCDC136,
CCDC137, CCDC138, CCDC14, CCDC142, CCDC144BP, CCDC146, CCDC148, CCDC149, CCDC15, CCDC150, CCDC152, CCDC157, CCDC159, CCDC162P, CCDC163, CCDC167, CCDC169, CCDC169-SOHLH2, CCDC170, CCDC171, CCDC174, CCDC175, CCDC177, CCDC178, CCDC18,
CCDC180, CCDC181, CCDC183, CCDC184, CCDC186, CCDC191, CCDC197, CCDC22, CCDC24, CCDC25, CCDC27, CCDC28A, CCDC28B, CCDC32, CCDC34, CCDC38, CCDC39, CCDC40, CCDC42, CCDC43, CCDC47, CCDC50, CCDC51, CCDC57, CCDC59,
CCDC6, CCDC60, CCDC61, CCDC62, CCDC63, CCDC66, CCDC68, CCDC69, CCDC7, CCDC71, CCDC71L, CCDC74A, CCDC74B, CCDC77, CCDC78, CCDC8, CCDC80, CCDC82, CCDC83, CCDC85A, CCDC85B, CCDC85C, CCDC86, CCDC87, CCDC88A,
CCDC88B, CCDC88C, CCDC89, CCDC9, CCDC90B, CCDC91, CCDC92, CCDC93, CCDC97, CCDC9B, CCER1, CCHCR1, CCK, CCKBR, CCL1, CCL15, CCL20, CCL22, CCL25, CCL26, CCL28, CCL3, CCL4, CCL5, CCM2,
CCN1, CCN2, CCN3, CCNA1, CCNA2, CCNB1, CCNB1IP1, CCNB2, CCNC, CCND1, CCND2, CCND3, CCNDBP1, CCNE1, CCNE2, CCNF, CCNG1, CCNG2, CCNH, CCNI, CCNI2, CCNJ, CCNJL, CCNK, CCNL1,
CCNL2, CCNO, CCNP, CCNQ, CCNQP1, CCNT1, CCNT2, CCNYL1, CCP110, CCPG1, CCR1, CCR10, CCR4, CCR8, CCR9, CCRL2, CCS, CCSAP, CCSER1, CCSER2, CCT2, CCT3, CCT4, CCT5, CCT6A,
CCT6A2P, CCT6A3P, CCT6B, CCT7, CCT8, CCZ1, CCZ1B, CD101, CD109, CD151, CD160, CD164, CD177, CD19, CD1D, CD200, CD200R1, CD209, CD22, CD226, CD24, CD244, CD248, CD27, CD274,
CD276, CD28, CD2AP, CD2BP2, CD300A, CD300C, CD300LG, CD302, CD320, CD37, CD38, CD3D, CD3G, CD40, CD44, CD46, CD47, CD48, CD52, CD53, CD55, CD58, CD59, CD6, CD63,
CD68, CD69, CD7, CD70, CD72, CD74, CD79A, CD79B, CD80, CD81, CD82, CD83, CD8A, CD9, CD93, CD96, CD99L2, CD99P1, CDA, CDADC1, CDAN1, CDC123, CDC14A, CDC14B, CDC20,
CDC20B, CDC23, CDC25A, CDC25B, CDC25C, CDC26, CDC27, CDC34, CDC37, CDC37L1, CDC40, CDC42, CDC42BPA, CDC42BPB, CDC42BPG, CDC42EP1, CDC42EP2, CDC42EP3, CDC42EP4, CDC42EP5, CDC42SE1, CDC42SE2, CDC45, CDC5L, CDC6,
CDC7, CDC73, CDCA2, CDCA3, CDCA4, CDCA5, CDCA7, CDCA7L, CDCA8, CDCP1, CDCP2, CDH1, CDH10, CDH11, CDH13, CDH15, CDH16, CDH17, CDH2, CDH22, CDH23, CDH24, CDH3, CDH5, CDH7,
CDH8, CDHR1, CDHR2, CDHR5, CDIN1, CDIP1, CDIPT, CDK1, CDK10, CDK11A, CDK11B, CDK12, CDK13, CDK14, CDK16, CDK17, CDK18, CDK19, CDK2, CDK20, CDK2AP1, CDK2AP2, CDK3, CDK4, CDK5,
CDK5R1, CDK5R2, CDK5RAP1, CDK5RAP2, CDK5RAP3, CDK6, CDK7, CDK8, CDK9, CDKAL1, CDKL1, CDKL2, CDKL3, CDKL4, CDKL5, CDKN1A, CDKN1B, CDKN1C, CDKN2A, CDKN2A-AS1, CDKN2AIP, CDKN2B, CDKN2B-AS1, CDKN2C, CDKN2D,
CDKN3, CDNF, CDO1, CDON, CDPF1, CDR2, CDR2L, CDRT15P3, CDS1, CDS2, CDT1, CDV3, CDX1, CDX2, CDX4, CDYL, CDYL2, CEACAM1, CEACAM18, CEACAM5, CEBPA, CEBPB, CEBPD, CEBPE, CEBPG,
CEBPZ, CECR2, CECR3, CECR7, CELA1, CELF1, CELF3, CELF4, CELF5, CELF6, CELSR1, CELSR2, CELSR3, CEMIP, CEMP1, CENATAC, CEND1, CENPA, CENPB, CENPC, CENPE, CENPF, CENPH, CENPI, CENPK,
CENPL, CENPM, CENPN, CENPO, CENPP, CENPQ, CENPS, CENPS-CORT, CENPT, CENPU, CENPV, CENPW, CEP104, CEP112, CEP120, CEP126, CEP128, CEP131, CEP135, CEP15, CEP152, CEP162, CEP164, CEP170, CEP170B,
CEP19, CEP192, CEP20, CEP250, CEP290, CEP295, CEP295NL, CEP350, CEP41, CEP43, CEP44, CEP55, CEP57, CEP57L1, CEP63, CEP68, CEP70, CEP72, CEP76, CEP78, CEP83, CEP85, CEP85L, CEP89, CEP95,
CEP97, CEPT1, CERCAM, CERK, CERKL, CERS1, CERS2, CERS4, CERS5, CERS6, CERT1, CES1, CES1P1, CES2, CES3, CETN2, CETN3, CETN4P, CFAP100, CFAP107, CFAP119, CFAP141, CFAP144, CFAP161, CFAP184,
CFAP20, CFAP206, CFAP20DC, CFAP210, CFAP221, CFAP263, CFAP276, CFAP298, CFAP299, CFAP36, CFAP410, CFAP418, CFAP43, CFAP44, CFAP45, CFAP46, CFAP47, CFAP52, CFAP53, CFAP57, CFAP58, CFAP61, CFAP68, CFAP69, CFAP70,
CFAP73, CFAP77, CFAP90, CFAP91, CFAP92, CFAP95, CFAP97, CFAP97D1, CFD, CFDP1, CFL1, CFL1P1, CFL2, CFLAR, CFLAR-AS1, CFP, CGAS, CGB1, CGGBP1, CGN, CGREF1, CGRRF1, CH25H, CHAC1, CHAC2,
CHADL, CHAF1A, CHAF1B, CHAT, CHCHD1, CHCHD10, CHCHD2, CHCHD3, CHCHD4, CHCHD5, CHCHD6, CHCHD7, CHCT1, CHD1, CHD1L, CHD2, CHD3, CHD4, CHD6, CHD7, CHD8, CHD9, CHDH, CHEK1, CHEK2,
CHERP, CHFR, CHGA, CHGB, CHI3L1, CHIC1, CHIC2, CHID1, CHKA, CHKB, CHL1, CHLSN, CHM, CHML, CHMP1A, CHMP1B, CHMP2A, CHMP2B, CHMP3, CHMP4A, CHMP4B, CHMP4C, CHMP5, CHMP6, CHMP7,
CHN1, CHN2, CHORDC1, CHP1, CHP2, CHPF, CHPF2, CHPT1, CHRAC1, CHRD, CHRM1, CHRM4, CHRNA4, CHRNA5, CHRNA6, CHRNA7, CHRNA9, CHRNB1, CHRNB2, CHRNB4, CHRNE, CHRNG, CHST10, CHST11, CHST12,
CHST13, CHST14, CHST15, CHST2, CHST3, CHST4, CHST6, CHST7, CHSY1, CHSY3, CHTF18, CHTF8, CHTOP, CHUK, CHURC1, CHURC1-FNTB, CIAO1, CIAO2A, CIAO2B, CIAO3, CIAPIN1, CIART, CIB1, CIB2, CIB4,
CIBAR1, CIBAR1-DT, CIC, CIDEA, CIDEB, CIDECP1, CIITA, CILK1, CILP, CIMAP1B, CIMAP1C, CIMAP2, CIMAP3, CIMIP1, CIMIP2C, CIMIP5, CIMIP6, CINP, CIP2A, CIPC, CIRBP, CIRBP-AS1, CIROZ, CIRSR, CISD1,
CISD2, CISD3, CISH, CIT, CITED1, CITED2, CITED4, CIZ1, CKAP2, CKAP2L, CKAP4, CKAP5, CKB, CKLF, CKLF-CMTM1, CKM, CKMT2, CKS1B, CKS2, CLASP1, CLASP2, CLASRP, CLBA1, CLCC1, CLCF1,
CLCN1, CLCN2, CLCN3, CLCN4, CLCN5, CLCN6, CLCN7, CLCNKA, CLDN1, CLDN11, CLDN12, CLDN14, CLDN15, CLDN16, CLDN19, CLDN2, CLDN23, CLDN25, CLDN3, CLDN4, CLDN6, CLDN7, CLDN9, CLDND1, CLDND2,
CLEC11A, CLEC12A, CLEC16A, CLEC17A, CLEC2B, CLEC2D, CLEC4D, CLEC4F, CLEC4GP1, CLGN, CLHC1, CLIC1, CLIC2, CLIC3, CLIC4, CLIC5, CLIC6, CLINT1, CLIP1, CLIP2, CLIP4, CLK1, CLK2, CLK3, CLK4,
CLMB, CLMN, CLMP, CLN3, CLN5, CLN6, CLN8, CLNS1A, CLOCK, CLP1, CLPB, CLPP, CLPTM1, CLPTM1L, CLPX, CLSPN, CLSTN1, CLSTN2, CLSTN3, CLTA, CLTB, CLTC, CLTCL1, CLU, CLUH,
CLUHP3, CLUL1, CLVS1, CLVS2, CLXN, CLYBL, CMAHP, CMAS, CMBL, CMC1, CMC2, CMC4, CMIP, CMKLR1, CMPK1, CMPK2, CMSS1, CMTM2, CMTM3, CMTM4, CMTM6, CMTM7, CMTM8, CMTR1, CMTR2,
CMYA5, CNBD2, CNBP, CNDP2, CNEP1R1, CNGA3, CNIH1, CNIH2, CNIH3, CNIH4, CNKSR1, CNKSR2, CNKSR3, CNMD, CNN1, CNN2, CNN3, CNNM1, CNNM2, CNNM3, CNNM4, CNOT1, CNOT10, CNOT11, CNOT2,
CNOT3, CNOT4, CNOT6, CNOT6L, CNOT7, CNOT8, CNP, CNPPD1, CNPY1, CNPY2, CNPY3, CNPY4, CNR1, CNR2, CNRIP1, CNST, CNTD1, CNTFR, CNTLN, CNTN1, CNTN4, CNTN5, CNTNAP1, CNTNAP2, CNTNAP4,
CNTNAP5, CNTROB, COA1, COA3, COA4, COA5, COA6, COA7, COA8, COASY, COBL, COBLL1, COCH, COG1, COG2, COG3, COG4, COG5, COG6, COG7, COG8, COIL, COL11A1, COL12A1, COL13A1,
COL14A1, COL16A1, COL18A1, COL18A1-AS1, COL19A1, COL1A1, COL1A2, COL20A1, COL21A1, COL22A1, COL23A1, COL24A1, COL25A1, COL26A1, COL27A1, COL2A1, COL4A1, COL4A2, COL4A3, COL4A4, COL4A5, COL4A6, COL5A1, COL5A2, COL5A3,
COL6A1, COL6A2, COL6A4P1, COL7A1, COL8A1, COL8A2, COL9A2, COL9A3, COLCA1, COLGALT1, COLGALT2, COMMD1, COMMD10, COMMD2, COMMD3, COMMD3-BMI1, COMMD4, COMMD5, COMMD6, COMMD7, COMMD8, COMMD9, COMP, COMT, COMTD1,
COPA, COPB1, COPB2, COPE, COPG1, COPG2, COPRS, COPS2, COPS3, COPS4, COPS5, COPS6, COPS7A, COPS7B, COPS8, COPS9, COPZ1, COPZ2, COQ10A, COQ10B, COQ2, COQ3, COQ4, COQ5, COQ6

Link: http://www.ncbi.nlm.nih.gov/gene/1106
